regulation of double-strand break repair
Drosophila melanogaster, Gene Ontology annotations

Any process that modulates the frequency, rate or extent of double-strand break repair.

Identifier: GO:2000779
Parent terms: is a regulation of DNA repair
Regulates: regulates double-strand break repair
Child terms with annotated genes: regulation of double-strand break repair via homologous recombination (5); negative regulation of double-strand break repair (2); positive regulation of double-strand break repair (4)
Aspect: biological process
Evidence codes: IBA biological aspect of ancestor; IEA electronic annotation; NAS non-traceable author statement

Genes annotated directly (4):
- Dek (Dek): involved in, IBA; IEA
- mei-41 (meiotic 41): involved in, NAS PMID:10559981
- mus304 (mutagen-sensitive 304): involved in, NAS PMID:10559981
- flfl (falafel): involved in, IBA

Complexes and other annotated entities (1):
- ATR-ATRIP DNA damage-sensing kinase complex: involved in, NAS PMID:10559981

Further genes annotated to more specific terms (9):
- Blm (Bloom syndrome helicase)
- mir-314 (mir-314 stem loop)
- puf (puffyeye)
- Rev1 (DNA polymerase Rev1)
- Rtel1 (Regulator of telomere elongation helicase 1)
- Skp2 (S-phase kinase-associated protein 2)
- spn-A (spindle A)
- Usp5 (Ubiquitin specific protease 5)
- Yod1 (Yod1 deubiquitinase)
